Compound: malathion
Species: Homo sapiens
Database: DSigDB
Evidence: ChEMBL activity

Targets (2):
- HSD17B10 (hydroxysteroid 17-beta dehydrogenase 10): Potency 31622.8 nM
- CYP3A4 (cytochrome P450 family 3 subfamily A member 4): Potency 1000.0 nM
